PD226598
Homo sapiens, Probes & Drugs

Targets (4):
- SMN1 (survival of motor neuron 1, telomeric): biochemical pActivity 8.05
- ALDH1A1 (aldehyde dehydrogenase 1 family member A1): biochemical pActivity 4.55
- HPGD (15-hydroxyprostaglandin dehydrogenase): biochemical pActivity 4.55
- KDM4E (lysine demethylase 4E): biochemical pActivity 5.2
